# regulation of cell cycle phase transition

Organism: Caenorhabditis elegans
Source: Gene Ontology annotations
Aspect: biological process
Evidence codes: IBA biological aspect of ancestor

Any process that modulates the frequency, rate or extent of cell cycle phase transition.

Genes annotated directly (1):
- cdk-5 (Cyclin-dependent-like kinase 5): involved in, IBA

Further genes annotated to more specific terms (104):
- swsn-3 (HMG box domain-containing protein)
- cye-1 (G1/S-specific cyclin-E)
- hpr-9 (Cell cycle checkpoint control protein;Cell cycle checkpoint protein hpr-9)
- swsn-4 (SWI/SNF chromatin remodeling complex core catalytic subunit swsn-4)
- gfi-3 (Protein gfi-3)
- npp-19 (Nucleoporin NUP35)
- such-1 (Suppressor of spindle checkpoint defect 1)
- chkr-2 (non-specific serine/threonine protein kinase)
- cdc-25.2 (M-phase inducer phosphatase;M-phase inducer phosphatase cdc-25.2)
- tipn-1 (Protein TIPIN homolog)
- pch-2 (Putative pachytene checkpoint protein 2)
- dot-1.2 (Histone-lysine N-methyltransferase, H3 lysine-79 specific)
- zyg-1 (putative serine/threonine-protein kinase zyg-1)
- gen-1 (GEN1 Holliday junction resolvase homolog)
- swsn-2.2 (SWI/SNF chromatin-remodeling accessory subunit 2)
- gei-17 (E3 SUMO-protein ligase gei-17)
- wee-1.1 (Membrane-associated tyrosine- and threonine-specific cdc2-inhibitory kinase wee-1.1)
- bir-1 (Chromosomal passenger complex protein bir-1)
- npp-16 (Nuclear pore complex protein npp-16)
- fcd-2 (FANCD2)
- cul-2 (Cullin-2)
- knl-1 (Outer kinetochore KNL1 complex subunit knl-1)
- polh-1 (DNA polymerase eta)
- dpff-1 (Zinc finger protein dpff-1)
- bub-1 (Mitotic checkpoint serine/threonine-protein kinase bub-1)
- scc-2 (Nipped-B-like protein scc-2)
- scc-3 (Cohesin subunit scc-3)
- uri-1 (Unconventional prefoldin RPB5 interactor)
- sel-13 (Zinc finger protein 830)
- cdk-4 (Cyclin-dependent kinase 4 homolog)
- cdt-1 (CDT1 Geminin-binding domain-containing protein)
- egl-44 (TEA domain-containing protein;Transcription enhancer factor-like protein egl-44)
- swsn-1 (SANT domain-containing protein;SWI/SNF complex subunit SMARCC2;SWIRM-assoc_1 domain-containing protein)
- czw-1 (Centromere/kinetochore protein zw10 homolog)
- dot-1.1 (Histone-lysine N-methyltransferase, H3 lysine-79 specific)
- tres-1 (Treslin STD domain-containing protein)
- cdc-14 (Tyrosine-protein phosphatase cdc-14)
- bub-3 (Mitotic checkpoint protein bub-3)
- him-6 (RecQ-like DNA helicase blm-1)
- zyg-11 (Early embryogenesis protein zyg-11)
- tim-1 (Protein timeless homolog)
- lcmt-1 (Leucine carboxyl methyltransferase 1)
- mus-81 (Crossover junction endonuclease MUS81)
- atl-1 (Serine/threonine-protein kinase ATR;non-specific serine/threonine protein kinase)
- cdc-25.4 (M-phase inducer phosphatase)
- etc-1 (E3 ubiquitin-protein ligase etc-1)
- chk-2 (Serine/threonine-protein kinase chk-2)
- wee-1.3 (Membrane-associated tyrosine- and threonine-specific cdc2-inhibitory kinase wee-1.3)
- abl-1 (F-actin binding domain-containing protein;Tyrosine-protein kinase;Tyrosine-protein kinase abl-1)
- hpr-17 (uncharacterized protein)
- phg-1 (Growth arrest-specific protein 1 homolog)
- cyd-1 (G1/S-specific cyclin-D)
- nekl-4 (Serine/threonine-protein kinase D1044.8)
- kin-34 (non-specific serine/threonine protein kinase)
- swsn-7 (ARID domain-containing protein;SWI/SNF chromatin remodeling complex subunit swsn-7)
- cki-1 (Cyclin-dependent kinase inhibitor 1)
- eme-1 (Crossover junction endonuclease MUS81;ERCC4 domain-containing protein)
- snfc-5 (SWI/SNF Subunit INI1 DNA binding domain-containing protein)
- lin-35 (Retinoblastoma-like protein homolog lin-35)
- cdc-25.3 (M-phase inducer phosphatase cdc-25.3)
- apc-11 (Anaphase-promoting complex subunit 11)
- ham-3 (SWI/SNF chromatin-remodeling accessory subunit 1)
- pptr-2 (Serine/threonine protein phosphatase 2A regulatory subunit)
- swsn-9 (Bromo domain-containing protein)
- txt-2 (non-specific serine/threonine protein kinase)
- chk-1 (Serine/threonine-protein kinase chk-1)
- spdl-1 (Spindly-like protein spdl-1)
- clk-2 (Telomere length regulation protein clk-2)
- phf-10 (PHD finger protein 10;PHD-type domain-containing protein)
- psme-3 (Proteasome activator PA28 C-terminal domain-containing protein;Proteasome activator complex subunit 3)
- mre-11 (Double-strand break repair protein mre-11)
- dpl-1 (Transcription factor dpl-1)
- elc-1 (Elongin-C)
- cdk-2 (Cyclin-dependent kinase 2;cyclin-dependent kinase)
- cyb-3 (G2/mitotic-specific cyclin-B3)
- pbrm-1 (Bromo domain-containing protein;HMG box domain-containing protein)
- mrt-2 (Cell cycle checkpoint protein RAD1 homolog mrt-2)
- nabp-1 (GTP_EFTU_D2 domain-containing protein;OB domain-containing protein)
- dot-1.5 (Histone-lysine N-methyltransferase, H3 lysine-79 specific)
- hsr-9 (Protein hsr-9)
- san-1 (BUB1 N-terminal domain-containing protein)
- nhr-67 (Nuclear hormone receptor family member nhr-67)
- emb-27 (Cell division cycle protein 16 homolog)
- lrr-1 (PIF1/LRR1 pleckstrin homology domain-containing protein)
- Y43D4A.6 (non-specific serine/threonine protein kinase)
- rbx-1 (RING-box protein 1)
- smk-1 (Serine/threonine-protein phosphatase 4 regulatory subunit 3-like central domain-containing protein)
- cdc-25.1 (M-phase inducer phosphatase cdc-25.1)
- rod-1 (Kinetochore-associated protein rod-1)
- zfyv-19 (FYVE-type domain-containing protein)
- zwl-1 (Protein zwilch homolog)
- csc-1 (Chromosome segregation and cytokinesis defective protein 1)
- kin-33 (Protein kinase domain-containing protein;non-specific serine/threonine protein kinase)
- cdk-1 (Cyclin-dependent kinase 1)
- egl-46 (Transcription factor egl-46)
- air-2 (Aurora/IPL1-related protein kinase 2)
- dot-1.3 (Histone-lysine N-methyltransferase, H3 lysine-79 specific)
- npp-7 (RanBP2-type domain-containing protein)
- dot-1.4 (Histone-lysine N-methyltransferase, H3 lysine-79 specific)
- D1053.2 (Histone-lysine N-methyltransferase, H3 lysine-79 specific)
- swsn-6 (Actin-related protein 4)
- let-526 (ARID domain-containing protein)
- cdt-2 (WD_REPEATS_REGION domain-containing protein)
- mat-3 (Cell division cycle protein 23 homolog)

Identifier: GO:1901987
Synonyms: cell cycle control; regulation of cell cycle transition
Parent terms: is a regulation of cell cycle process
Regulates: regulates cell cycle phase transition
Child terms with annotated genes: regulation of cell cycle checkpoint (13); negative regulation of cell cycle phase transition (54); positive regulation of cell cycle phase transition (25); regulation of mitotic cell cycle phase transition (68); regulation of meiotic cell cycle phase transition (13); regulation of metaphase/anaphase transition of cell cycle (37); regulation of cell cycle G2/M phase transition (21); regulation of cell cycle G1/S phase transition (24)
